PAX8 (paired box 8)
Homo sapiens, ChEA3 tissue library, hematopoietic

Content: genes co-expressed with the factor in samples of this tissue

Co-expressed genes (300):
PHB1P12, COX7A2P1, RP3-355L5.3, VWFP1, RP11-446E9.1, FUT5, STK36, PWWP2AP1, LSM1P1, RP11-603K19.1, HNRNPA1P34, RHEBL1, KATNAL2, HCRT, ZRANB1, SLC1A3, PPM1M, CTTN, SHD, RP11-574K11.27, ENO1P3, RP11-356C4.6, CRYGFP, TCEAL5, PLOD1,
CYCSP52, RPL12P37, XPOTP1, SNRPCP9, RP11-950K24.2, MRPL37P1, WDR54, PRRT1, STK35, HSPA8P15, ZNF487, RETSAT, MYLK2, RP11-76E17.1, GAPDHP27, SNRPCP8, FANCA, GRHPR, HIGD1AP17, MRPS31P5, ARFGEF2, TEX264, RHBDD2, GPR79P, ELOF1,
PFN1P9, ZNF805, RDH10, ZNF48, RTKN, SDHAP2, IGHVII-74-1, SUMO2P20, RP1-313L4.4, SNRPGP10, SDHC, SERPINB1, IDH3A, KYAT1, ABITRAMP1, CHMP1A, CNP, TOB2P1, FAM120C, AC079807.3, DENND4B, MCCD1, BNIP3P11, EXD2, BTN2A1,
AMZ2, RP11-642D6.1, TAS2R7, INHA, RP4-612B18.3, KAT2A, SLC26A1, ZFAND2A, SLC35B2, BMS1P16, RP11-745A24.1, RP5-849L7.1, SNRPCP13, MEIOSIN, LAP3, C1QL3, SNRPCP5, RP11-477J21.2, PMF1-BGLAP, MORF4L1P4, NR4A2, ARPC5L, DNAJB12, CRYGGP, GFY,
LL22NC03-30E12.10, KRT17P8, CYP2C8, LRRC37A15P, NBPF7P, CYP2G2P, RUMY1, ZNF280A, TMEM9, HOXC9, RP11-451O13.1, RP11-420C9.1, TSLIG3A, RP11-451H23.2, CTD-2583A14.10, RP11-391J13.1, TUBA3C, ACTBP14, MAFG, UBALD1, CTA-298G8.2, SMIM11B, BRME1, PES1P1, TMEM278,
FYTTD1, CLIC1, SRPRA, COPG1, VPS16, CHST7, HAUS8, VENTXP3, RP11-592H6.3, AC011742.5, HELQ, CRYGC, IL23A, EXTL1, HINT3, RBMXP1, BMP1, DUTP6, EN1, ACVR1, RP11-420K14.1, OR2B4P, PTTG3P, AKR1B1P7, CTC1,
DEFB109B, NSFL1C, RP3-412A9.15, SDHA, FAS, REPIN1, SAPCD1, MTCO1P55, HES7, ELK2AP, RHOA, IGLV3-4, AC004870.5, DNAAF3, CTB-95B16.1, RP11-274E6.1, RP11-477L16.2, RP11-169K17.2, FBXO32, MYL11, IKBKG, VENTXP5, RUNX3, RP11-677O4.4, IGLCOR22-2,
ACTG1P10, PCMTD1P1, MAPKAPK5P1, CLHC1, RP11-59H7.1, RP11-174O3.4, DUSP8, HNRNPABP1, TBCB, RP11-50E11.2, NOMO2, RAC1P9, AC064850.4, RP11-810P12.6, CTB-60B18.22, KCNK16, ALG8, RNASEH1P1, RP11-209D20.2, HOXB2, SNX18P14, BATF2, YWHAZP2, RP11-62L10.1, VN1R84P,
TBC1D3JP, RPL23AP12, OR4F16, OR4F29, HSP90B2P, CNOT7P2, H1-12P, CKLF-CMTM1, RP11-640N20.8, S100A16, RP4-799P18.5, SERPING1, RNGTT, GZF1, RP11-883G10.1, C1orf122, MAPKAPK3, LAMTOR1, KLHL29, RP11-119D9.4, OPN1MW3, SARS1, RP13-147D17.1, ACTR3BP3, RP11-702C7.2,
SH2B3, TANK, CMTM3, LTBP1, KIF28P, CTC-444N24.9, RP3-369A17.2, DDX39A, RPL12P23, SDHCP1, RP11-80H5.5, APOM, AUP1, RP11-390P2.2, ASS1P5, APOBEC3C, WI2-2334D6.1, CASKIN1, AC011999.1, NAXD, TPST1, CEACAM18, PCBP2, LSM1, SNRPGP2,
DDB1, TATDN2, PELI1, HMGN2P39, RP11-69H7.2, ZNF75A, AKIRIN2, CTNNBL1, PLAUR, SNRPGP15, LSM12P1, RP11-480I12.2, EXOC7P1, TNFAIP8, RYR1, DYRK1A, GPR135, PIM3, MTMR10, RP13-726E6.2, RP5-875O13.6, RP11-707M1.1, RP11-665C16.1, LETM2, INO80E,
MSH3, DCTN1, SOX12, TIPARP, AC073150.6, MRPL17, TXLNG, PTPN6, ZBTB47, ANO7L1, GBP1P1, PSMD3, IFNL4, RPL12P34, RP11-741G21.1, MTERF1, CACNA1I, TRPV2, HSPB2-C11orf52, IRF2BP2, ELOA, RP11-72J9.1, RGS14, ZKSCAN8P1, SAMD9
